neurotransmitter transport (GO:0006836)
Caenorhabditis elegans, WormEnrichr library GO Biological Process AutoRIF Predicted zscore

Set type: genes predicted for the term from their co-expression with genes already linked to it

Genes (200):
lgc-56, atln-2, cal-4, mpz-1, frm-3, lgc-46, rab-3, lev-10, mfsd-6, F19C6.3, kin-2, avr-14, rpy-1, ilcr-1, flp-1, H10E21.5, unc-9, T12A7.2, madd-4, clip-1, cpna-5, W05H12.1, daf-5, nlp-18, dmsr-8,
rgs-6, C03H5.6, marc-5, sol-1, cmk-1, ssr-2, dop-1, qui-1, unc-79, fmil-1, gar-2, pde-1, glr-5, acy-2, snt-4, pde-3, unc-77, syd-1, tyra-3, jnk-1, jip-1, gar-1, nhr-1, unc-103, rbf-1,
tom-1, tax-6, frm-8, inx-1, ckr-2, arrd-6, unc-73, clh-2, cah-6, nlp-13, kvs-3, glb-25, T13H5.1, nssp-60, egl-21, ptp-3, ccb-1, ida-1, amt-3, mgl-3, cdka-1, slo-1, ncx-4, C26D10.6, dop-2,
nca-2, cab-1, unc-14, aat-5, sng-1, nanp-1, T28D6.4, lim-9, sipa-1, hif-1, F32B5.7, F28E10.1, lad-2, acy-1, flp-18, tbc-16, gbb-2, cah-2, seb-3, lgc-39, tbc-8, cha-1, dop-5, unc-17, VM106R.1,
dyn-1, unc-43, abts-3, cho-1, aex-3, tpa-1, F54G2.1, drn-1, unc-7, egl-2, pll-1, pdf-1, unc-80, npr-3, sbt-1, Y54G2A.26, gbb-1, camt-1, lec-3, dgk-5, lin-14, H01G02.3, srsy-2, unc-64, mec-1,
jph-1, lge-1, olrn-1, eat-4, glb-24, cest-19, ZK265.7, dyc-1, pdfr-1, nrx-1, trk-1, unc-10, rimb-1, T28D6.5, unc-104, tag-180, unc-58, unc-2, ubc-17, nep-21, F10E7.9, zig-5, gpa-7, twk-17, arcp-1,
unc-36, twk-2, ptl-1, sue-1, nrsn-1, nlp-14, prhg-1, DH11.5, egl-8, nep-26, npr-2, npr-7, unc-18, arrd-17, gpcp-1, snt-1, kcnl-1, sul-2, rhgf-1, ZC581.9, shl-1, sad-1, unc-13, glc-3, bug-1,
pitp-1, dgk-3, nep-11, F21D12.3, K05F1.6, F54C9.7, nssp-70, dgk-1, nlp-8, daf-37, C29H12.6, trp-2, F54E4.3, snt-3, dmsr-1, pghm-1, pde-4, exp-2, kin-1, unc-41, plc-1, unc-1, frpr-9, kcnl-2, cfi-1
